CCNYL1
Homo sapiens, miEAA, miRTarBase mature

microRNAs (4):
hsa-miR-15a-5p, hsa-miR-27b-3p, hsa-miR-27a-3p, hsa-miR-100-5p
